GO term: intraciliary transport particle A
Species: Bos taurus
Database: Gene Ontology annotations
Description: The smaller subcomplex of the intraciliary transport particle; characterized complexes have molecular weights of 710-760 kDa.
Identifier: GO:0030991
Synonyms: intraflagellar transport complex A; intraflagellar transport particle A
Parent terms: is a protein-containing complex; part of intraciliary transport particle
Aspect: cellular component
Evidence codes: IBA biological aspect of ancestor; IEA electronic annotation; ISS sequence or structural similarity

Genes annotated directly (4):
- IFT140 (intraflagellar transport 140): part of, IBA; IEA
- IFT43 (intraflagellar transport 43): part of, IEA; ISS; IBA
- WDR19 (WD repeat domain 19): part of, IBA; IEA
- WDR35 (WD repeat domain 35): part of, IBA; IEA

Genes annotated directly: part of, IEA (11):
IFT122, IFT172, IFT20, IFT46, IFT52, IFT54, IFT56, IFT74, IFT80, IFT88, TTC21B
